# Carteolol Action Pathway

Organism: Rattus norvegicus
Source: PathWhiz, Enrichment Map gene sets
Note: members projected from human orthologs

Genes (39):
Abcc8, Abcc9, Adrb1, Atp1a1, Atp1a2, Atp1a3, Atp1a4, Atp1b1, Atp1b2, Atp1b3, Atp2a2, Cacna1c, Cacna1g, Cacna1h, Cacna2d2, Cacnb1, Chrm2, Dlg1, Fxyd2, Hcn4, Kcna5, Kcnd3, Kcne1, Kcne2, Kcnh2,
Kcnj11, Kcnj2, Kcnj3, Kcnj4, Kcnj5, Kcnj8, Kcnk1, Kcnq1, Prkaca, Scn5a, Slc8a1, Snta1, Sntb1, Tpm2

Identifier: PW000634
